Organism: Homo sapiens
Source: miEAA, HMDD precursor

microRNAs (23):
- hsa-mir-212
- hsa-mir-410
- hsa-mir-21
- hsa-mir-27b
- hsa-mir-130b
- hsa-mir-1343
- hsa-mir-486-1
- hsa-mir-200c
- hsa-mir-26b
- hsa-mir-326
- hsa-mir-34a
- hsa-let-7d
- hsa-mir-449a
- hsa-mir-154
- hsa-mir-149
- hsa-mir-29c
- hsa-mir-140
- hsa-mir-214
- hsa-mir-18a
- hsa-mir-19a
- hsa-mir-30d
- hsa-mir-221
- hsa-mir-31

microRNA set: Lung Fibrosis
